Organism: Caenorhabditis elegans
Source: Alliance of Genome Resources curated wild-type expression

Genes expressed here (130):
- nphp-1 (Nephrocystin-1-like protein): (Nematoda Life Stage, in situ reporter) PMID:15693946
- C39D10.5 ('chromo' domain containing protein): (Nematoda Life Stage, in situ reporter) PMID:19875417
- aho-3 (Alpha/beta hydrolase domain-containing protein aho-3): (Nematoda Life Stage, in situ reporter) PMID:22512337
- egl-2 (Potassium voltage-gated channel protein eag): (Nematoda Life Stage, in situ reporter) PMID:10559392
- ace-2 (Carboxylic ester hydrolase): (Nematoda Life Stage, in situ reporter) PMID:12911746
- nrde-3 (Nuclear RNAi defective-3 protein): (Nematoda Life Stage, expression assay) PMID:23993094
- srd-17 (Serpentine Receptor, class D (Delta)): (Nematoda Life Stage, in situ reporter) PMID:24782565
- ncs-1 (Neuronal calcium sensor 1): (Nematoda Life Stage, in situ reporter) PMID:28143932; (Nematoda Life Stage, in situ reporter) PMID:11343658
- tba-9 (Tubulin alpha chain): (Nematoda Life Stage, in situ reporter) PMID:20421600
- eat-4 (Major facilitator superfamily (MFS) profile domain-containing protein;putative vesicular glutamate transporter eat-4): (Nematoda Life Stage, in situ reporter) PMID:21304490; (Nematoda Life Stage, in situ reporter) PMID:33378642; 1 more
- mir-71 (ncRNA): (Nematoda Life Stage, in situ reporter) PMID:22876200; (Nematoda Life Stage, in situ reporter) PMID:31535080
- nsy-7 (Transcription factor nsy-7): (Nematoda Life Stage, in situ reporter) PMID:19204119; (Nematoda Life Stage, in situ reporter) PMID:31767767
- K07C11.10 (BBSome-interacting protein 1): (Nematoda Life Stage, in situ reporter) PMID:15693946
- srj-22 (Serpentine Receptor, class J): (Nematoda Life Stage, in situ reporter) PMID:29293491
- sox-2 (HMG box domain-containing protein;Transcription factor sox-2): (L1 larva Ce, expression assay) PMID:31767767; (Nematoda Life Stage, RNA in situ) PMID:26153233; 1 more
- egl-30 (Guanine nucleotide-binding protein subunit alpha): (Nematoda Life Stage, in situ reporter) PMID:23325232
- srab-16 (Serpentine Receptor, class AB (Class A-like);Transposase): (Nematoda Life Stage, in situ reporter) PMID:19924784
- srbc-48 (G-protein coupled receptors family 1 profile domain-containing protein): (Nematoda Life Stage, in situ reporter) PMID:32433971
- Y55D5A.1 (Mediator complex subunit 8): (Nematoda Life Stage, in situ reporter) PMID:15693946
- odr-1 (guanylate cyclase): (Nematoda Life Stage, immunohistochemistry) PMID:10774726; (Nematoda Life Stage, in situ reporter) PMID:26341465; 3 more
- unc-2 (Voltage-dependent calcium channel type A subunit alpha-1): (Nematoda Life Stage, in situ reporter) PMID:26771544; (Nematoda Life Stage, in situ reporter) PMID:12878695
- ins-26 (INSulin related): (Nematoda Life Stage, in situ reporter) PMID:25128585; (Nematoda Life Stage, in situ reporter) PMID:19875417
- oig-8 (Ig-like domain-containing protein): (Nematoda Life Stage, in situ reporter) PMID:28578929
- che-6 (Cyclic nucleotide-binding domain-containing protein): (Nematoda Life Stage, in situ reporter) PMID:23886944
- sra-13 (Serpentine receptor class alpha-13): (Nematoda Life Stage, in situ reporter) PMID:12736202
- srt-41 (Serpentine Receptor, class T): (Nematoda Life Stage, in situ reporter) PMID:29167374
- nssp-62 (Neuropeptide-Like Protein): (Nematoda Life Stage, in situ reporter) PMID:19875417
- osm-9 (Ion transport domain-containing protein): (Nematoda Life Stage, in situ reporter) PMID:9334401
- nhr-36 (Nuclear hormone receptor E75): (Nematoda Life Stage, in situ reporter) PMID:15620651
- daf-25 (Dauer abnormal formation protein 25): (Nematoda Life Stage, in situ reporter) PMID:21124868
- pef-1 (Serine/threonine-protein phosphatase with EF-hands pef-1): (Nematoda Life Stage, in situ reporter) PMID:11312268
- tir-1 (ADP-ribosyl cyclase/cyclic ADP-ribose hydrolase;NAD(+) hydrolase tir-1;Sterile alpha and TIR motif-containing protein 1): (Nematoda Life Stage, expression assay) PMID:15625192; (Nematoda Life Stage, expression assay) PMID:31535080
- imb-2 (Importin N-terminal domain-containing protein): (Nematoda Life Stage, expression assay) PMID:31767767
- gcy-20 (Receptor-type guanylate cyclase gcy-20): (Nematoda Life Stage, in situ reporter) PMID:16547101
- nphp-2 (ANK_REP_REGION domain-containing protein): (Nematoda Life Stage, in situ reporter) PMID:25501555
- riok-1 (Serine/threonine-protein kinase RIO1): (Nematoda Life Stage, in situ reporter) PMID:24929033
- gcy-12 (Receptor-type guanylate cyclase gcy-12): (Nematoda Life Stage, in situ reporter) PMID:26434723
- cng-2 (Cyclic nucleotide-binding domain-containing protein): (Nematoda Life Stage, in situ reporter) PMID:23886944
- srsx-3 (G-protein coupled receptors family 1 profile domain-containing protein): (Nematoda Life Stage, in situ reporter) PMID:15620651; (Nematoda Life Stage, in situ reporter) PMID:19204119
- osm-6 (Intraflagellar transport protein 52 C-terminal domain-containing protein): (Nematoda Life Stage, in situ reporter) PMID:9475731
- vdac-1 (putative voltage-dependent anion-selective channel): (Nematoda Life Stage, in situ reporter) PMID:26223767
- nlp-1 (Neuropeptide-like protein 1): (Nematoda Life Stage, in situ reporter) PMID:11717458
- slo-1 (BK channel;Calcium-activated potassium channel slo-1): (Nematoda Life Stage, in situ reporter) PMID:26771544
- sre-4 (Serpentine Receptor, class E (Epsilon)): (Nematoda Life Stage, in situ reporter) PMID:19875417; (Nematoda Life Stage, in situ reporter) PMID:29293491
- spp-9 (Saposin B-type domain-containing protein): (adult Ce, in situ reporter) PMID:32770079; (larva Ce, in situ reporter) PMID:32770079
- ttx-7 (Inositol monophosphatase ttx-7): (Nematoda Life Stage, in situ reporter) PMID:17158747
- bra-1 (MYND-type domain-containing protein): (Nematoda Life Stage, in situ reporter) PMID:11353865
- mps-1 (MiRP K channel accessory Subunit): (Nematoda Life Stage, in situ reporter) PMID:12533541
- fozi-1 (Formin-homology and zinc finger domains protein 1): (Nematoda Life Stage, in situ reporter) PMID:16887832
- pkc-1 (Protein kinase C;Protein kinase C-like 1B): (Nematoda Life Stage, in situ reporter) PMID:15920475
- inx-19 (Innexin-19): (Nematoda Life Stage, in situ reporter) PMID:17512411; (Nematoda Life Stage, in situ reporter) PMID:23093425
- egl-19 (Voltage-dependent L-type calcium channel subunit alpha): (Nematoda Life Stage, in situ reporter) PMID:26771544
- daf-11 (Receptor-type guanylate cyclase daf-11;guanylate cyclase): (Nematoda Life Stage, in situ reporter) PMID:10790386; (Nematoda Life Stage, in situ reporter) PMID:32193370
- nlp-57 (Neuropeptide-Like Protein): (Nematoda Life Stage, in situ reporter) PMID:19875417
- arrd-4 (Arrestin C-terminal-like domain-containing protein): (Nematoda Life Stage, in situ reporter) PMID:33378642; (Nematoda Life Stage, in situ reporter) PMID:15693946
- tbb-4 (Tubulin beta-4 chain): (Nematoda Life Stage, in situ reporter) PMID:20421600
- che-7 (Innexin): (Nematoda Life Stage, in situ reporter) PMID:31917862
- nlp-7 (Neuropeptide-like protein 7): (Nematoda Life Stage, in situ reporter) PMID:15620651
- ins-39 (INSulin related): (Nematoda Life Stage, expression assay) PMID:38769103
- kin-29 (Serine/threonine-protein kinase kin-29): (Nematoda Life Stage, in situ reporter) PMID:11832225
- wrn-1 (ATP-dependent helicase wrn-1): (Nematoda Life Stage, in situ reporter) PMID:33646120
- elt-2 (Transcription factor elt-2): (Nematoda Life Stage, in situ reporter) PMID:19204119
- rdl-1 (Rentinal Degeneration 3-Like): (Nematoda Life Stage, in situ reporter) PMID:29282322
- ceh-36 (Homeobox protein ceh-36): (Nematoda Life Stage, in situ reporter) PMID:15095973; (Nematoda Life Stage, in situ reporter) PMID:14536063; 1 more
- unc-104 (Kinesin-like protein unc-104): (Nematoda Life Stage, in situ reporter) PMID:21771813
- jbts-14 (Transmembrane protein 237 homolog): (Nematoda Life Stage, in situ reporter) PMID:15693946
- srj-21 (Serpentine Receptor, class J): (Nematoda Life Stage, in situ reporter) PMID:29293491
- pkc-2 (Protein kinase C;Protein kinase C-like 2): (Nematoda Life Stage, in situ reporter) PMID:28716951
- tax-6 (Serine/threonine-protein phosphatase 2B catalytic subunit): (Nematoda Life Stage, in situ reporter) PMID:11879652
- gpa-3 (Guanine nucleotide-binding protein alpha-3 subunit): (Nematoda Life Stage, immunohistochemistry) PMID:15342507
- cng-3 (Cyclic nucleotide-binding domain-containing protein): (Nematoda Life Stage, in situ reporter) PMID:15530424; (Nematoda Life Stage, in situ reporter) PMID:23886944; 2 more
- mgl-3 (G-protein coupled receptors family 3 profile domain-containing protein): (Nematoda Life Stage, in situ reporter) PMID:18680713; (Nematoda Life Stage, in situ reporter) PMID:33378642
- mec-2 (Band 7 domain-containing protein;Mechanosensory protein 2): (Nematoda Life Stage, expression assay) PMID:34875684; (Nematoda Life Stage, in situ reporter) PMID:34875684
- str-199 (Serpentine receptor class r-10): (Nematoda Life Stage, in situ reporter) PMID:19875417
- tbx-2 (T-box protein 2): (Nematoda Life Stage, immunohistochemistry) PMID:14750151
- dsc-1 (Homeobox protein dsc-1): (Nematoda Life Stage, in situ reporter) PMID:19875417; (Nematoda Life Stage, in situ reporter) PMID:16236771
- mir-34 (ncRNA): (Nematoda Life Stage, in situ reporter) PMID:27905558
- age-1 (Phosphatidylinositol 3-kinase age-1): (Nematoda Life Stage, in situ reporter) PMID:22701676
- odr-3 (Guanine nucleotide-binding protein alpha-17 subunit): (Nematoda Life Stage, immunohistochemistry) PMID:9459442; (Nematoda Life Stage, immunohistochemistry) PMID:15342507; 2 more
- gpa-13 (Guanine nucleotide-binding protein alpha-13 subunit): (Nematoda Life Stage, in situ reporter) PMID:10192394; (Nematoda Life Stage, in situ reporter) PMID:33378642; 1 more
- olrn-1 (G_PROTEIN_RECEP_F1_2 domain-containing protein): (Nematoda Life Stage, in situ reporter) PMID:17986337
- gpa-2 (Guanine nucleotide-binding protein alpha-2 subunit): (Nematoda Life Stage, immunohistochemistry) PMID:15342507; (Nematoda Life Stage, in situ reporter) PMID:9055081
- slo-2 (RCK N-terminal domain-containing protein): (Nematoda Life Stage, in situ reporter) PMID:26771544
- ins-22 (putative insulin-like peptide alpha-type 2): (Nematoda Life Stage, in situ reporter) PMID:19875417
- rgs-3 (RGS domain-containing protein;Regulator of G-protein signaling rgs-3): (Nematoda Life Stage, in situ reporter) PMID:17196529
- plc-1 (1-phosphatidylinositol 4,5-bisphosphate phosphodiesterase epsilon-1;Phosphoinositide phospholipase C): (Nematoda Life Stage, in situ reporter) PMID:23887678
- nsy-4 (Clc-like protein): (L1 larva Ce, in situ reporter) PMID:16880124; (L2 larva Ce, in situ reporter) PMID:16880124
- npr-15 (Neuropeptide receptor 15): (Nematoda Life Stage, in situ reporter) PMID:22124329
- daf-41 (Co-chaperone protein daf-41): (Nematoda Life Stage, in situ reporter) PMID:25830239
- dac-1 (Dachshund homolog dac-1): (Nematoda Life Stage, in situ reporter) PMID:15620651
- arcp-1 (ANK_REP_REGION domain-containing protein): (Nematoda Life Stage, in situ reporter) PMID:31757604
- odr-8 (Ufm1-specific protease): (Nematoda Life Stage, in situ reporter) PMID:24603482
- arr-1 (Beta-arrestin arr-1): (Nematoda Life Stage, in situ reporter) PMID:15878875
- ins-32 (INSulin related): (Nematoda Life Stage, in situ reporter) PMID:19875417
- kap-1 (Kinesin-associated protein): (Nematoda Life Stage, in situ reporter) PMID:16492809
- sax-7 (Fibronectin type-III domain-containing protein;Neuroglian): (Nematoda Life Stage, in situ reporter) PMID:30117807
- str-2 (Serpentine receptor class r-10): (Nematoda Life Stage, in situ reporter) PMID:16868120; (Nematoda Life Stage, in situ reporter) PMID:11572964; 3 more
- pitp-1 (DDHD domain-containing protein): (Nematoda Life Stage, in situ reporter) PMID:21502506
- ncr-1 (NPC intracellular cholesterol transporter 1 homolog 1): (Nematoda Life Stage, in situ reporter) PMID:15509773
- lin-4 (ncRNA): (Nematoda Life Stage, in situ reporter) PMID:22692424
- flp-4 (FMRF-Like Peptide): (Nematoda Life Stage, in situ reporter) PMID:15236235
- gcy-14 (Receptor-type guanylate cyclase gcy-14): (Nematoda Life Stage, in situ reporter) PMID:16547101
- tax-4 (Cyclic nucleotide-gated channel): (Nematoda Life Stage, in situ reporter) PMID:8893027
- ins-35 (INSulin related): (Nematoda Life Stage, in situ reporter) PMID:25128585
- shn-1 (Protein shank): (Nematoda Life Stage, in situ reporter) PMID:15620651
- coel-1 (Tubulin-specific chaperone cofactor E-like protein): (Nematoda Life Stage, in situ reporter) PMID:24098140
- crh-1 (CREB homolog crh-1): (Nematoda Life Stage, in situ reporter) PMID:27720609
- mls-2 (Homeobox protein mls-2): (L1 larva Ce, in situ reporter) PMID:20150279
- tax-2 (Cyclic nucleotide-binding domain-containing protein): (Nematoda Life Stage, in situ reporter) PMID:8893026; (Nematoda Life Stage, in situ reporter) PMID:33378642
- kvs-1 (BTB domain-containing protein): (Nematoda Life Stage, in situ reporter) PMID:12533541
- odr-4 (Odorant response abnormal protein 4): (Nematoda Life Stage, in situ reporter) PMID:9590179; (Nematoda Life Stage, in situ reporter) PMID:24603482
- mut-7 (Exonuclease mut-7): (Nematoda Life Stage, in situ reporter) PMID:23993094
- dkf-2 (Serine/threonine-protein kinase dkf-2): (Nematoda Life Stage, in situ reporter) PMID:19671928
- gpa-18 (G Protein, Alpha subunit): (Nematoda Life Stage, in situ reporter) PMID:33378642
- unc-43 (Calcium/calmodulin-dependent protein kinase II association-domain domain-containing protein;Calcium/calmodulin-dependent protein kinase type II): (Nematoda Life Stage, in situ reporter) PMID:15625192
- egl-4 (cGMP-dependent protein kinase;cGMP-dependent protein kinase egl-4): (Nematoda Life Stage, in situ reporter) PMID:12571101; (Nematoda Life Stage, immunohistochemistry) PMID:20220099
- calf-1 (CAlcium channel Localization Factor): (Nematoda Life Stage, in situ reporter) PMID:19718034
- kqt-3 (Potassium voltage-gated channel subfamily KQT member 1): (Nematoda Life Stage, in situ reporter) PMID:15797864
- sri-14 (Serpentine Receptor, class I): (Nematoda Life Stage, in situ reporter) PMID:24782565
- ncx-4 (Sodium/calcium exchanger membrane region domain-containing protein): (Nematoda Life Stage, in situ reporter) PMID:23893482
- osm-3 (Osmotic avoidance abnormal protein 3): (Nematoda Life Stage, in situ reporter) PMID:16492809
- gcy-29 (Receptor-type guanylate cyclase gcy-29): (Nematoda Life Stage, in situ reporter) PMID:15620651; (Nematoda Life Stage, in situ reporter) PMID:16547101
- clh-1 (CBS domain-containing protein): (Nematoda Life Stage, in situ reporter) PMID:33492228
- cank-26 (Cilia- and flagella-associated protein 157): (Nematoda Life Stage, in situ reporter) PMID:15693946
- die-1 (C2H2-type domain-containing protein): (Nematoda Life Stage, in situ reporter) PMID:15306811
- hpl-2 (Chromobox protein homolog hpl-2): (Nematoda Life Stage, in situ reporter) PMID:23993094
- srtx-1 (G-protein coupled receptors family 1 profile domain-containing protein): (Nematoda Life Stage, in situ reporter) PMID:15620651
- mir-124 (ncRNA): (Nematoda Life Stage, in situ reporter) PMID:20176573
- nsy-1 (Mitogen-activated protein kinase kinase kinase nsy-1;mitogen-activated protein kinase kinase kinase): (Nematoda Life Stage, in situ reporter) PMID:11336672; (Nematoda Life Stage, in situ reporter) PMID:15625192
- mxl-3 (Protein mxl-3): (Nematoda Life Stage, in situ reporter) PMID:23604316

Structure: AWCR
Amphid wing cells, neurons having ciliated sheet-like sensory endings closely associated with amphid sheath
Identifier: WBbt:0003826
Parent terms: is a lateral ganglion right neuron; is a AWC; is a head neuron; part of amphid right sensillum
